# chromosomal region

Organism: Canis lupus familiaris
Source: Gene Ontology annotations
Aspect: cellular component
Evidence codes: IEA electronic annotation

Any subdivision of a chromosome along its length.

Genes annotated directly (1):
- SMC6 (structural maintenance of chromosomes 6): located in, IEA

Further genes annotated to more specific terms (256):
A0A8I3MCV7 A0A8I3P4A2 A0A8I3P4P5 A0A8I3PE27 A0A8I3PPJ5 A0A8I3RTC5 ACD AFMID ANAPC16 APC ATM ATRX AURKA AURKB AURKC BAZ1A BAZ1B BIRC5 BLM BUB1 BUB1B BUB3 C9H9orf78 CBX1 CBX5
CDC20 CDCA8 CDK11 CDK2 CEBPB CENPA CENPB CENPC CENPE CENPF CENPH CENPI CENPK CENPL CENPM CENPN CENPO CENPP CENPQ CENPS CENPT CENPU CENPV CENPW CENPX
CHD4 CHEK2 CHMP1A CHMP2A CHMP2B CHMP3 CHMP4A CHMP4C CHMP7 CHRAC1 CKAP5 CLASP1 CLASP2 CTC1 CTCF DAPK3 DAXX DCLRE1B DCTN1 DHX36 DMC1 DNA2 DNMT1 DNMT3A DOT1L
DSCC1 DSN1 DYNC1I1 DYNC1LI1 DYNC1LI2 DYNLL1 DYNLT3 ERCC4 ESCO2 EZH2 FBXO28 FBXO47 FEN1 FLYWCH1 FMR1 GPATCH11 H2AX HAT1 HDAC2 HELLS HJURP HMBOX1 INCENP KASH5 KAT7
KAT8 KDM1A KDM4A KIF18A KIF2C KMT5C KNL1 KNTC1 LOC100684434 LOC100684931 LOC100687713 LOC102154136 LOC102156180 LOC119864623 LOC119867156 LOC119868017 LOC612779 LRIF1 LRWD1 LUZP1 MACROH2A1 MAD1L1 MAD2L1 MEAF6 MEIKIN
MEN1 MIS12 MIS18A MIS18BP1 MRE11 MTA2 MTBP MUS81 NABP1 NABP2 NBN NCAPD2 NCAPD3 NDC80 NDE1 NDEL1 NEK2 NOAZFP NSL1 NSMCE1 NSMCE2 NSMCE4A NUF2 NUP107 NUP133
NUP37 NUP85 NUP98 OIP5 ORC1 PHF2 PIF1 PKHD1 PLK1 PLK2 PLK3 PLK5 POT1 PPP1R10 PPP2CA PPP2CB PSEN1 RAD17 RAD21 RAD50 RAD51 RAD51D RASSF2 RBBP4 RCC2
REC8 RECQL4 RIF1 RPA2 SETX SGO1 SGO2 SIN3A SIRT1 SIRT6 SKA1 SKA2 SKA3 SLX4 SMC1A SMC1B SMC3 SMC5 SMCHD1 SMG6 SNAI1 SPAG5 SPC24 SPC25 SPDL1
SPOUT1 SS18L1 STAG1 STAG2 STAG3 STN1 SUGT1 SUN1 SUN2 SUV39H1 SUV39H2 SYCP2 SYCP2L TEN1 TEP1 TERB1 TERB2 TERF1 TERF2 TERF2IP TERT TEX14 TFIP11 THOC1 THOC3
THOC7 TINF2 TNKS TNKS2 TP53BP1 TPR TRAPPC12 TTK UHRF2 UPF1 UVRAG WAPL WDR82 WRAP53 WRN WRNIP1 XPO1 XRCC1 XRCC5 ZBTB10 ZBTB48 ZNF207 ZNF276 ZNF512 ZNF524
ZNF618 ZNF827 ZSCAN4 ZW10 ZWILCH ZWINT

Identifier: GO:0098687
Synonyms: chromosome region
Parent terms: is a cellular anatomical structure; part of chromosome
Child terms with annotated genes: chromosome, centromeric region (175); chromosome, telomeric region (90); chromosome, centromeric core domain (3)
